# 'de novo' CTP biosynthetic process

Organism: Canis lupus familiaris
Source: Gene Ontology annotations
Aspect: biological process
Evidence codes: IEA electronic annotation

The chemical reactions and pathways resulting in the formation of cytidine 5'-triphosphate (CTP) from simpler components.

Genes annotated directly: involved in, IEA (4):
- CAD (carbamoyl-phosphate synthetase 2, aspartate transcarbamylase, and dihydroorotase)
- CTPS1 (CTP synthase 1)
- CTPS2 (CTP synthase 2)
- UMPS (uridine monophosphate synthetase)

Identifier: GO:0044210
Synonyms: 'de novo' cytidine 5'-triphosphate biosynthetic process
Parent terms: is a CTP biosynthetic process
